Organism: Homo sapiens
Source: DSigDB
Evidence: PubChem bioassay activity

Targets (3):
- HTR2A (5-hydroxytryptamine receptor 2A)
- HTR2B (5-hydroxytryptamine receptor 2B)
- HTR2C (5-hydroxytryptamine receptor 2C)

Compound: Lorcaserin
